Hydrocephaly (MP:0001891)
Mus musculus, Enrichr library KOMP2 Mouse Phenotypes 2022

Set type: genes associated with a phenotype
Resource: https://www.mousephenotype.org/

Genes (41):
Gdf6, Scube1, Chsy1, Trabd2b, Ivl, Lrrcc1, Cfap57, Psen2, Pigu, Pcm1, Egfl8, Slc25a18, Pdcd6ip, Arl5c, Mpv17l2, Ncoa1, Trip6, Sox21, Wnt10b, Cnpy4, Il20rb, Syt9, Kcng4, Spast, Tmem63c,
Nampt, Tnks, Rabgap1, Bhlha9, Naa10, Cabp4, Polrmt, Fbxl3, Spred1, Phip, Tmed10, Adgb, Gnl1, Zdhhc3, Arhgef15, Dlg5
